GO term: hypoxanthine metabolic process
Species: Gallus gallus
Database: Gene Ontology annotations
Description: The chemical reactions and pathways involving hypoxanthine, 6-hydroxy purine, an intermediate in the degradation of adenylate. Its ribonucleoside is known as inosine and its ribonucleotide as inosinate.
Identifier: GO:0046100
Synonyms: hypoxanthine metabolism
Parent terms: is a purine nucleobase metabolic process
Child terms with annotated genes: hypoxanthine catabolic process (1); hypoxanthine biosynthetic process (2)
Aspect: biological process
Evidence codes: IBA biological aspect of ancestor; ISS sequence or structural similarity

Genes annotated directly (2):
- LOC769866 (hypoxanthine-guanine phosphoribosyltransferase-like): involved in, IBA
- HPRT1 (hypoxanthine phosphoribosyltransferase 1): involved in, ISS

Further genes annotated to more specific terms (2):
- ADA (adenosine deaminase)
- XDH (xanthine dehydrogenase)
